Organism: Homo sapiens
Source: DisGeNET, curated associations
Class: Mental or Behavioral Dysfunction

Associated genes (43):
- ACHE (acetylcholinesterase (Yt blood group)): score 0.30; CTD; 1 papers
- APP (amyloid beta precursor protein): score 0.30; CTD; 16 papers
- AVP (arginine vasopressin): score 0.30; CTD; 1 papers
- BCL2 (BCL2 apoptosis regulator): score 0.30; CTD; 1 papers
- CHD1 (chromodomain helicase DNA binding protein 1): score 0.30; CTD; 1 papers
- CHRM1 (cholinergic receptor muscarinic 1): score 0.30; CTD; 1 papers
- CHRNA7 (cholinergic receptor nicotinic alpha 7 subunit): score 0.30; CTD; 1 papers
- COMT (catechol-O-methyltransferase): score 0.30; CTD; 1 papers
- DRD2 (dopamine receptor D2): score 0.30; CTD; 1 papers
- GABRA5 (gamma-aminobutyric acid type A receptor subunit alpha5): score 0.30; CTD; 1 papers
- GRPR (gastrin releasing peptide receptor): score 0.30; CTD; 1 papers
- HLA-DPB1 (major histocompatibility complex, class II, DP beta 1): score 0.30; CTD; 1 papers
- HTR1A (5-hydroxytryptamine receptor 1A): score 0.30; CTD; 1 papers
- HTR6 (5-hydroxytryptamine receptor 6): score 0.30; CTD; 1 papers
- HTR7 (5-hydroxytryptamine receptor 7): score 0.30; CTD; 1 papers
- IGF2 (insulin like growth factor 2): score 0.30; CTD; 1 papers
- IL1B (interleukin 1 beta): score 0.30; CTD; 1 papers
- INS (insulin): score 0.30; CTD; 1 papers
- LNPEP (leucyl and cystinyl aminopeptidase): score 0.30; CTD; 1 papers
- MAPT (microtubule associated protein tau): score 0.30; CTD; 5 papers
- MDK (midkine): score 0.30; CTD; 1 papers
- MIF (macrophage migration inhibitory factor): score 0.30; CTD; 1 papers
- NQO2 (N-ribosyldihydronicotinamide:quinone dehydrogenase 2): score 0.30; CTD; 1 papers
- NPY (neuropeptide Y): score 0.30; CTD; 1 papers
- PRKN (parkin RBR E3 ubiquitin protein ligase): score 0.30; CTD; 1 papers
- PNOC (prepronociceptin): score 0.30; CTD; 1 papers
- PSEN1 (presenilin 1): score 0.30; CTD; 2 papers
- REL (REL proto-oncogene, NF-kB subunit): score 0.30; CTD; 1 papers
- SLC6A3 (solute carrier family 6 member 3): score 0.30; CTD; 1 papers
- SLC6A4 (solute carrier family 6 member 4): score 0.30; CTD; 2 papers
- STAT3 (signal transducer and activator of transcription 3): score 0.30; CTD; 1 papers
- SYP (synaptophysin): score 0.30; CTD; 1 papers
- VEGFA (vascular endothelial growth factor A): score 0.30; CTD; 1 papers
- KL (klotho): score 0.30; CTD; 2 papers
- AKAP5 (A-kinase anchoring protein 5): score 0.30; CTD; 1 papers
- MAGI2 (membrane associated guanylate kinase, WW and PDZ domain containing 2): score 0.30; CTD; 1 papers
- SIGMAR1 (sigma receptor chaperone 1): score 0.30; CTD; 1 papers
- HRH3 (histamine receptor H3): score 0.30; CTD; 1 papers
- GIT1 (GIT ArfGAP 1): score 0.30; CTD; 1 papers
- CALY (calcyon neuron specific vesicular protein): score 0.30; CTD; 1 papers
- SPHK2 (sphingosine kinase 2): score 0.30; CTD; 1 papers
- SLC17A7 (solute carrier family 17 member 7): score 0.30; CTD; 1 papers
- SLC17A6 (solute carrier family 17 member 6): score 0.30; CTD; 1 papers

Disease: Age-Related Memory Disorders
UMLS: C0751292
